altered galactose metabolic pathway
Homo sapiens, Rat Genome Database Pathway Ontology annotations

Those pathways of galactose metabolism that deviate from what their normal course should be. An aberrant galactose metabolic pathways, alone or in combination with other pathways underlies various diseases. One example is the involvement of aberrant galactose catabolism in cancer.

Identifier: PW:0000306
Parent terms: is a galactose metabolic pathway; is a altered carbohydrate metabolic pathway
Evidence codes: ISS sequence or structural similarity

Genes annotated directly (2):
- AKR1B1 (aldo-keto reductase family 1 member B): ISS PMID:9215310
- G6PC1 (glucose-6-phosphatase catalytic subunit 1): ISS PMID:8865366
